dUTP catabolic process
Canis lupus familiaris, Gene Ontology annotations

The chemical reactions and pathways resulting in the breakdown of dUTP, deoxyuridine (5'-)triphosphate.

Identifier: GO:0046081
Synonyms: dUTP breakdown; dUTP catabolism; dUTP degradation
Parent terms: is a deoxyribonucleoside triphosphate catabolic process; is a pyrimidine deoxyribonucleoside triphosphate catabolic process; is a pyrimidine deoxyribonucleotide catabolic process; is a dUTP metabolic process
Aspect: biological process
Evidence codes: IBA biological aspect of ancestor; IEA electronic annotation

Genes annotated directly (1):
- DUT (deoxyuridine triphosphatase): involved in, IEA; IBA
